# GO0007156 homophilic cell adhesion

Organism: Mus musculus
Source: miEAA, miRWalk GO mature

microRNAs (28):
mmu-miR-223-3p, mmu-miR-30e-5p, mmu-miR-301b-3p, mmu-miR-471-5p, mmu-miR-340-5p, mmu-miR-24-3p, mmu-miR-34b-5p, mmu-miR-297a-5p, mmu-miR-362-5p, mmu-miR-17-5p, mmu-miR-26a-5p, mmu-miR-451a, mmu-miR-136-5p, mmu-miR-190a-5p, mmu-miR-149-5p, mmu-miR-16-5p, mmu-miR-425-5p, mmu-miR-181a-5p, mmu-miR-7b-5p, mmu-miR-324-3p, mmu-miR-19b-3p, mmu-miR-15a-5p, mmu-miR-141-3p, mmu-miR-124-3p, mmu-let-7b-5p,
mmu-miR-758-3p, mmu-miR-541-5p, mmu-miR-9-5p
